Organism: Homo sapiens
Source: ChEA3 tissue library, urinary
Content: genes co-expressed with the factor in samples of this tissue

Co-expressed genes (300):
CEP170, CCP110, MAP7D3, MKI67, CENPE, NCR3LG1, GXYLT2, AKT3, KIF24, SIMC1, GALNT13, NUP153, PAX6, CENPF, ENAH, KIF14, KCNQ5, CDC27, CLSPN, SMC4, HAUS6, TCP11L1, SACS, KATNAL1, STIL,
SPEN, TICRR, KNL1, PPRC1, ZNF280C, EXO1, PRDM6, ZNF142, FOXG1, USP13, HEATR1, DNMT1, PIP5K1A, R3HDM1, USP37, TASOR2, POLR3A, UTP20, CAMK4, TBX18, HASPIN, LINC02693, DIAPH3, KIF18A, GPR180,
FOXRED2, RP3-403A15.5, CCDC18, EPB41L2, SLC35F1, TEX15, BAG2, POPDC1, PAX3, ESPL1, MAP1B, BCORL1, ELAVL2, IGF2BP1, SPRTN, HEATR6, CHML, KIF20B, WDR62, MCM10, TRIM9, GPR63, RAD18, PITX2, TTL,
CCNT1, IRS4, BCOR, ZDBF2, ARHGAP20, SGTB, PRR11, ODAD2, BRCA2, CREB5, PRPF8, GOLGA8K, FMN2, E2F7, UBAP2L, FANCM, CCDC15, FAXC, ANAPC1, LRCH2, SETD7, RBL1, MKX, POLR3C, PAXIP1,
ANKRD18B, INCENP, FANCB, KLHL11, GOLGA8H, BLM, POLQ, EDRF1, MDC1, NEIL3, MPHOSPH9, PRKDC, RBM26, SATB2, LSM11, GREB1L, RLIM, SP9, EPHA6, RPGRIP1L, CIP2A, ALDH1L2, MCM8, CCDC28A-AS1, SYCP2L,
SPECC1L, ATP8B2, WDR76, SENP1, HCFC1, TAF4B, DLX1, DLX2, ASPM, NOC3L, EXOSC10, FANCD2, DEPDC1, ABL2, ELOVL2, POLE, TWIST1, SNX18P7, CAD, TCOF1, NKRF, KCNC1, INTS7, BRIP1, TCERG1,
NEMP1, CEP128, GEMIN5, RAB9B, MED12L, CAND2, CKAP2L, PFAS, IQGAP3, ZZZ3, MINAR1, ARHGAP11A, IARS1, NOL8, SASS6, NUP155, CENPL, CCSAP, PPM1E, TPR, NUP98, CEP97, FOXP2, APC, TOPBP1,
NPAT, RAB39A, POLR1A, CEP57L1, CEP83, GTSE1, TAF2, ARHGAP11B, ATAD2, RBM15, PIGCP1, EXOC8, SRGAP2D, DTL, TEX10, RP11-546B8.3, ZSCAN12, ZNF449, CENPI, SUV39H2, NUP188, NCAPG, NIN, SRCAP, ZGRF1,
PHLPP2, FKTN, KIAA0408, TRPC3, DDX21, TBC1D31, GJC1, CEP295, CKAP2, ZNF473, BRCC3P1, NCBP1, KPNB1, ICE1, AC004381.6, KCNB2, MYBL1, PDCD11, RP6-24A23.6, RP11-598P20.3, ZNF536, SLC35G1, CCDC138, EBF3, POU4F1,
GTF3C4, HBS1L, NCAPD3, GLI2, FOXM1, CLCC1, BCLAF1, POLA1, PDZD8, CHD8, TRAF3, FIGNL1, KIF23, SLC30A10, KCNV2, POMK, UGGT1, SENP3-EIF4A1, USP1, QSER1, KIF2A, CCNF, DPF1, C18orf54, POLR1B,
NOLC1, CEP85L, CLTCL1, GNB4, RP11-3J10.7, UTP25, SAP130, DDX12P, CDON, ZRANB3, CKAP5, AFG2A, CDK12, UTP14A, IPO5, RP11-438J1.1, SMG9, SLF1, DPY19L2P3, CDKN2A, EPHA5, DGKE, SF3B3, SPDL1, SLC35B4,
ZNF678, EPHA3, CDC5L, TAF5L, TPX2, RIF1, NPTX1, JPH1, MIA3, AARS2, TTF2, SLC7A1, CDCA2, KIF11, NAF1, SETD1A, SDE2, ZFP64, CEP85, HYCC1, NUMBL, RABEP1, FIRRM, NUP205, BARD1

Transcription factor: ZFHX4 (zinc finger homeobox 4)
